Ghrelin biosynthesis, secretion, and deacylation
Homo sapiens, Enrichr library BioPlanet 2019

Set type: genes taking part in a curated pathway
Resource: https://tripod.nih.gov/bioplanet/

Genes (16):
PCSK1 LEP PLA2G7 SEC11C INS IGF1 SPCS2 GHRL SPCS3 SEC11A GH1 MBOAT4 GCG KLF4 SPCS1 BCHE
